Organism: Homo sapiens
Source: GenCC gene-disease validity submissions

Genes (1):
- ZPBP (zona pellucida binding protein): limited (unknown, Labcorp Genetics (formerly Invitae)) PMID:17664285 PMID:21911476

Disease: spermatogenic failure 66
Identifier: MONDO:0030716
